# phosphogluconate dehydrogenase (decarboxylating) activity

Organism: Dictyostelium discoideum
Source: Gene Ontology annotations
Aspect: molecular function
Evidence codes: IBA biological aspect of ancestor; IEA electronic annotation

Catalysis of the reaction: 6-phospho-D-gluconate + NADP+ = D-ribulose 5-phosphate + CO2 + NADPH + H+.

Genes annotated directly (1):
- gnd (6-phosphogluconate dehydrogenase): enables, IEA; IBA

Identifier: GO:0004616
Parent terms: is a oxidoreductase activity, acting on the CH-OH group of donors, NAD or NADP as acceptor
